Organism: Homo sapiens
Source: Harmonizome dataset PFOCR Pathway Figure Associations 2023
Set type: pathway

Genes (10):
- PAK1 (p21 (RAC1) activated kinase 1)
- NEK6 (NIMA related kinase 6)
- TAB2 (TGF-beta activated kinase 1 (MAP3K7) binding protein 2)
- NLK (nemo like kinase)
- TRAF6 (TNF receptor associated factor 6)
- MAX (MYC associated transcriptional regulator X)
- PAK2 (p21 (RAC1) activated kinase 2)
- TAB1 (TGF-beta activated kinase 1 (MAP3K7) binding protein 1)
- MPI (mannose phosphate isomerase)
- DAO (D-amino acid oxidase)

Gene set: PMC2277398__F1
MAP kinase pathway analysis of the meta-modes (Pathway Figure Optical Character Recognition, )
Study: PMC2277398
Link: https://pfocr.wikipathways.org/figures/PMC2277398__F1.html
